Organism: Danio rerio
Source: Alliance of Genome Resources disease annotations
Evidence codes: IEA electronic annotation

Associated genes (1):
- eps8a (EGFR pathway substrate 8, signaling adaptor a): implicated via orthology, IEA based on EPS8 (Hsa)

Disease: autosomal recessive nonsyndromic deafness 102
An autosomal recessive nonsyndromic deafness that has material basis in mutation in the EPS8 gene on chromosome 12p12.
Identifier: DOID:0110463
Synonyms: autosomal recessive deafness 102; AUTOSOMAL RECESSIVE NONSYNDROMIC HEARING LOSS 102; DFNB102; EPS8-related condition
Parent terms: is a autosomal recessive nonsyndromic deafness
